Organism: Bos taurus
Source: Gene Ontology annotations
Aspect: biological process
Evidence codes: IBA biological aspect of ancestor; IEA electronic annotation; ISS sequence or structural similarity

Genes annotated directly (5):
- FHIP1B (FHF complex subunit HOOK interacting protein 1B): involved in, ISS; IBA
- GAA (alpha glucosidase): involved in, IEA; IBA
- GNPTAB (N-acetylglucosamine-1-phosphate transferase subunits alpha and beta): involved in, IBA; IEA
- HOOK3 (hook microtubule tethering protein 3): involved in, ISS
- TFEB (transcription factor EB): involved in, IBA; IEA

Genes annotated directly: involved in, IEA (12):
LRRK2, HOOK2, AKTIP, HOOK1, ABCA1, HPS4, PDZD8, TMEM63A, ZFYVE26, TPCN2, GRN, MYO7A

Genes annotated directly: involved in, IEA; ISS (4):
GBA1 LAMTOR1 LYSET TFE3

Genes annotated directly: involved in, IBA (6):
- LYST (lysosomal trafficking regulator)
- ACP2 (acid phosphatase 2, lysosomal)
- CLVS2 (clavesin 2)
- CLN5 (CLN5 intracellular trafficking protein)
- TMEM106B (transmembrane protein 106B)
- CLVS1 (clavesin 1)

Further genes annotated to more specific terms (15):
- RAB34 (RAB34, member RAS oncogene family)
- OSBPL10 (oxysterol binding protein like 10)
- RAB7B (RAB7B, member RAS oncogene family)
- RAB20 (RAB20, member RAS oncogene family)
- RUFY4 (RUN and FYVE domain containing 4)
- RAB7A (RAB7A, member RAS oncogene family)
- ARL8B (ADP ribosylation factor like GTPase 8B)
- CORO1A (coronin 1A)
- TMEM175 (transmembrane protein 175)
- OSBPL9 (oxysterol binding protein like 9)
- RAB39A (RAB39A, member RAS oncogene family)
- PIKFYVE (phosphoinositide kinase, FYVE-type zinc finger containing)
- CLN3 (CLN3 lysosomal/endosomal transmembrane protein, battenin)
- ATP10B (ATPase phospholipid transporting 10B (putative))
- CHMP3 (charged multivesicular body protein 3)

GO term: lysosome organization
A process that is carried out at the cellular level which results in the assembly, arrangement of constituent parts, or disassembly of a lysosome. A lysosome is a cytoplasmic, membrane-bounded organelle that is found in most animal cells and that contains a variety of hydrolases.
Identifier: GO:0007040
Synonyms: lysosome organisation
Parent terms: is a lytic vacuole organization
Child terms with annotated genes: phagolysosome assembly (10); lysosomal membrane organization (5)
